Organism: Mus musculus
Source: Gene Ontology annotations
Aspect: biological process
Evidence codes: IDA direct assay; IEA electronic annotation; ISO sequence orthology

Genes annotated directly (5):
- Keap1 (kelch-like ECH-associated protein 1): involved in, ISO
- Nfkb1 (nuclear factor of kappa light polypeptide gene enhancer in B cells 1, p105): involved in, ISO
- Prkca (protein kinase C, alpha): acts upstream of or within, IDA PMID:16585392 | involved in, IEA
- Prkcb (protein kinase C, beta): acts upstream of or within, IDA PMID:16585392 | involved in, IEA
- Rps6ka2 (ribosomal protein S6 kinase A2): acts upstream of or within, IDA PMID:16585392

Further genes annotated to more specific terms (109):
Aacs, Adcy8, Ager, Akt1, Ang2, Apoc3, Aqp4, Calcrl, Casr, Ccdc186, Ccl2, Cga, Col1a1, Cpe, Cyba, Cyp7a1, Endog, Ern1, Fbp1, Foxa2, Foxo3, Fshb, Fshr, Gas6, Gata4,
Gclc, Gclm, Ghrhr, Gper1, Gpx1, Grk2, Hnf1a, Icam1, Igf1, Igf1r, Ins1, Irs2, Kat5, Kcnb1, Kcnj11, Lep, Lin28a, Mapk13, Mir130a, Mir192, Mir200a, Mir27a, Mir320, Mir337, Mir369,
Mir379, Mir410, Mir532, Mlxipl, Ncf1, Neurod1, Nppa, Nptx1, Ogt, Oprk1, Pax2, Pck1, Pck2, Pdx1, Pik3ca, Plcb1, Ppara, Ppp3ca, Prkaa1, Prkaa2, Prkaca, Ptprn, Ptprn2, Rab11b, Rab11fip2,
Rab11fip5, Rab34, Rack1, Raf1, Rbm4, Rptor, Selenot, Serpinf1, Sin3a, Slc12a6, Slc12a7, Slc26a6, Slc29a1, Slc2a5, Slc39a14, Smad3, Smad4, Sox4, Srf, Star, Syt13, Syt4, Tcam1, Tgfb1, Tra2b,
Trem2, Ucp2, Unc13b, Usf1, Usf2, Vcam1, Xbp1, Zbtb20, Zfp36l1

GO term: cellular response to carbohydrate stimulus
Any process that results in a change in state or activity of a cell (in terms of movement, secretion, enzyme production, gene expression, etc.) as a result of a carbohydrate stimulus.
Identifier: GO:0071322
Parent terms: is a response to carbohydrate; is a cellular response to oxygen-containing compound
Child terms with annotated genes: carbohydrate mediated signaling (7); cellular response to disaccharide stimulus (1); cellular response to monosaccharide stimulus (104); cellular response to sorbitol (2); cellular response to raffinose (3)
